Cell type: vascular endothelial cell, placenta full term
Species: Homo sapiens
Database: Human Reference Atlas ASCT+B tables
Located in: umbilical vein; umbilical arteries; trophoblast island; chorionic plate vessel; stem villous vessel; placental blood vessel
Organ: placenta full term
References: PMID:8804361; doi:10.1155/2021/6662201; doi:10.1093/humrep/dem265; doi:10.1290/1071-2690(2001)037<0408:IOECFH>2.0.CO;2; doi:10.1093/oxfordjournals.humrep.a136040

Gene markers (3):
MCAM, PECAM1, VWF
